Organism: Rattus norvegicus
Source: Gene Ontology annotations
Aspect: molecular function
Evidence codes: IDA direct assay

Genes annotated directly (1):
- Snap91 (synaptosome associated protein 91): enables, IDA PMID:11779129

GO term: phospholipase C inhibitor activity
Binds to and stops, prevents or reduces the activity of the enzyme phospholipase C.
Identifier: GO:0160186
Parent terms: is a phospholipase inhibitor activity
